# Nonaka myopathy

Organism: Homo sapiens
Source: Enrichr library Rare Diseases AutoRIF ARCHS4 Predictions
Set type: genes associated with a disease
Resource: https://amp.pharm.mssm.edu/geneshot/

Genes (200):
AC013461.1, ACADVL, ACO2, ACTN2, ADPRHL1, AGPAT3, AKT1, AKT1S1, ALPK3, ANAPC2, ANKRD52, ANXA11, APH1A, ARHGEF11, ASB10, ASB2, ATP2A2, ATXN7L3, BAG6, C10orf71, CACNA1S, CAPNS1, CARM1, CASQ1, CDC42BPB,
CENPB, CH17-472G23.4, CHMP4B, CIC, CKM, CKMT2, CLIC5, CLPTM1, CLUH, CMYA5, COQ8A, CORO6, COX6A2, CRAT, CSRP3, CTDNEP1, DCAF6, DES, DHRS7C, DLST, DNAJB2, DNASE1L1, DNM2, DUSP3, DVL1,
EHBP1L1, ENO3, ERF, ESRRA, FBXO40, FHL1, FITM1, FLII, FOXO4, FURIN, FYCO1, GAK, GNB2, GRINA, GYS1, H6PD, HHATL, HJV, HRC, HSPB7, ILRUN, INPPL1, JPH2, KDM5C, KIF13A,
KIF1C, KLHL38, LAMP1, LDB3, LDHD, LMOD2, LRRC14B, MAP4, MAP7D1, MAPKAPK2, MAST2, MB, MEF2D, MFN2, MGAT4B, MINK1, MKNK2, MPRIP, MYADML2, MYBPC1, MYL3, MYO18A, MYO18B, MYOM1, MYOM2,
MYOM3, MYOT, MYOZ1, MYPN, NACC1, NACC2, NCOR2, NDST1, NEURL4, NFE2L1, NOP9, NPLOC4, NRAP, NUCB1, OBSCN, OGDH, OGFR, OPTN, PACSIN3, PDE4DIP, PERM1, PGAM2, PGM1, PHRF1, PINK1,
PLEKHM2, PNPLA6, PPP1R12B, PPP1R12C, PPP1R3A, PPP1R3C, PRKACA, PROB1, PTP4A3, PTPA, PTPN23, PYGM, RAB35, RAPGEF1, RBM24, RHOQ, RPL3L, RXRA, RYR1, SBF1, SCAF1, SCN4A, SDF4, SGCA, SGCG,
SH3BP5L, SHISA4, SLC41A1, SMCO1, SMG5, SMPX, SMTNL1, SMTNL2, SMYD1, SNTA1, SPEG, SQSTM1, SRL, STAC3, STYXL2, SVIL, SYNM, SYNPO, SYPL2, SZRD1, TAOK2, TCAP, TCEA3, TFE3, TMBIM1,
TMEM127, TMEM63B, TNIP1, TNNC1, TOM1L2, TPCN1, TPM2, TRDN, TRIM54, TRIP10, TSPAN9, TTN, TXLNB, UNC45B, UPF1, USF2, USP19, WDTC1, XIRP1, YBX3, ZBTB47, ZC3H7B, ZDHHC5, ZNF865, ZSWIM8
